Set: PMC12220965-jciinsight-10-172370-s068.xlsx-NER-Unnamed_1_NR1H2
Species: Homo sapiens
Database: Harmonizome dataset Rummagene Transcription Factor Associations 2026
Study: PMC12220965
Set type: transcription factor
Association: gene-transcription factor associations from automated text-mining of biomedical literature
Measurement: association by text-mining

Genes (44):
CCNH CDK7 CETN2 CUL4A CUL4B DDB1 DDB2 ERCC1 ERCC2 ERCC3 ERCC4 ERCC5 ERCC6 ERCC8 GTF2H1 GTF2H3 GTF2H5 LIG1 MNAT1 PCNA POLD1 POLD3 POLD4 POLE POLR2A
POLR2C POLR2D POLR2E POLR2F POLR2G POLR2H POLR2I POLR2J POLR2K RAD23A RAD23B RBX1 RFC2 RFC3 RFC4 RFC5 RPA2 RPA3 XPC
